Z disc
Homo sapiens, Enrichr library Jensen COMPARTMENTS

Set type: proteins located in a subcellular compartment
Resource: http://compartments.jensenlab.org/

Genes (110):
- ACTN1 (actinin alpha 1)
- ACTN2 (actinin alpha 2)
- ACTN4 (actinin alpha 4)
- ADRA1A (adrenoceptor alpha 1A)
- AHNAK2 (AHNAK nucleoprotein 2)
- AKAP4 (A-kinase anchoring protein 4)
- ANK1 (ankyrin 1)
- ANK2 (ankyrin 2)
- ANK3 (ankyrin 3)
- ATP2B4 (ATPase plasma membrane Ca2+ transporting 4)
- BAG3 (BAG cochaperone 3)
- BIN1 (bridging integrator 1)
- BMP10 (bone morphogenetic protein 10)
- CACNA1C (calcium voltage-gated channel subunit alpha1 C)
- CACNA1D (calcium voltage-gated channel subunit alpha1 D)
- CAPN3 (calpain 3)
- CASQ2 (calsequestrin 2)
- CAV3 (caveolin 3)
- CAVIN4 (caveolae associated protein 4)
- CFL2 (cofilin 2)
- CRYAB (crystallin alpha B)
- CSRP3 (cysteine and glycine rich protein 3)
- CTNNB1 (catenin beta 1)
- DES (desmin)
- DMD (dystrophin)
- DNAJB6 (DnaJ heat shock protein family (Hsp40) member B6)
- DST (dystonin)
- FBP2 (fructose-bisphosphatase 2)
- FBXL22 (F-box and leucine rich repeat protein 22)
- FBXO22 (F-box protein 22)
- FBXO32 (F-box protein 32)
- FHL2 (four and a half LIM domains 2)
- FHL3 (four and a half LIM domains 3)
- FHOD3 (formin homology 2 domain containing 3)
- FKBP1A (FKBP prolyl isomerase 1A)
- FKBP1B (FKBP prolyl isomerase 1B)
- FLNB (filamin B)
- FLNC (filamin C)
- FRG1 (FSHD region gene 1)
- GLRX3 (glutaredoxin 3)
- HDAC4 (histone deacetylase 4)
- HOMER1 (homer scaffold protein 1)
- HRC (histidine rich calcium binding protein)
- HSPB1 (heat shock protein family B (small) member 1)
- IGFN1 (immunoglobulin like and fibronectin type III domain containing 1)
- ITGB1BP2 (integrin subunit beta 1 binding protein 2)
- JPH1 (junctophilin 1)
- JPH2 (junctophilin 2)
- JUP (junction plakoglobin)
- KCNA5 (potassium voltage-gated channel subfamily A member 5)
- KCNE1 (potassium voltage-gated channel subfamily E regulatory subunit 1)
- KCNN2 (potassium calcium-activated channel subfamily N member 2)
- KRT19 (keratin 19)
- KRT8 (keratin 8)
- KY (kyphoscoliosis peptidase)
- LDB3 (LIM domain binding 3)
- MYH6 (myosin heavy chain 6)
- MYH7 (myosin heavy chain 7)
- MYL12B (myosin light chain 12B)
- MYL9 (myosin light chain 9)
- MYOT (myotilin)
- MYOZ1 (myozenin 1)
- MYOZ2 (myozenin 2)
- MYOZ3 (myozenin 3)
- MYZAP (myocardial zonula adherens protein)
- NEB (nebulin)
- NEBL (nebulette)
- NEXN (nexilin F-actin binding protein)
- NOS1 (nitric oxide synthase 1)
- NOS1AP (nitric oxide synthase 1 adaptor protein)
- OBSCN (obscurin, cytoskeletal calmodulin and titin-interacting RhoGEF)
- OBSL1 (obscurin like cytoskeletal adaptor 1)
- PAK1 (p21 (RAC1) activated kinase 1)
- PALLD (palladin, cytoskeletal associated protein)
- PARVA (parvin alpha)
- PARVB (parvin beta)
- PDE4B (phosphodiesterase 4B)
- PDLIM3 (PDZ and LIM domain 3)
- PGM5 (phosphoglucomutase 5)
- PPP1R12A (protein phosphatase 1 regulatory subunit 12A)
- PPP1R12B (protein phosphatase 1 regulatory subunit 12B)
- PPP2R5A (protein phosphatase 2 regulatory subunit B'alpha)
- PPP3CA (protein phosphatase 3 catalytic subunit alpha)
- PPP3CB (protein phosphatase 3 catalytic subunit beta)
- PSEN2 (presenilin 2)
- RYR1 (ryanodine receptor 1)
- RYR2 (ryanodine receptor 2)
- RYR3 (ryanodine receptor 3)
- S100A1 (S100 calcium binding protein A1)
- SCN1A (sodium voltage-gated channel alpha subunit 1)
- SCN3B (sodium voltage-gated channel beta subunit 3)
- SCN5A (sodium voltage-gated channel alpha subunit 5)
- SCN8A (sodium voltage-gated channel alpha subunit 8)
- SLC4A1 (solute carrier family 4 member 1 (Diego blood group))
- SLC8A1 (solute carrier family 8 member A1)
- SMN1 (survival of motor neuron 1, telomeric)
- SMN2 (survival of motor neuron 2, centromeric)
- SORBS2 (sorbin and SH3 domain containing 2)
- SRI (sorcin)
- STUB1 (STIP1 homology and U-box containing protein 1)
- SYNC (syncoilin, intermediate filament protein)
- SYNE2 (spectrin repeat containing nuclear envelope protein 2)
- SYNPO (synaptopodin)
- SYNPO2 (synaptopodin 2)
- SYNPO2L (synaptopodin 2 like)
- TCAP (titin-cap)
- TRIM54 (tripartite motif containing 54)
- TRIM63 (tripartite motif containing 63)
- TTN (titin)
- XIRP2 (xin actin binding repeat containing 2)
